Organism: Homo sapiens
Source: Harmonizome dataset DisGeNET Gene-Disease Associations (part 2 of 2)
Set type: disease
Association: gene-disease associations curated from genetic association studies
Measurement: genetic association by data aggregation from genome-wide association and other genetic association studies

Genes, continued:
LPP, LPXN, LRP1, LRP1B, LRPAP1, LRPPRC, LRRC32, LRRC42, LRRC59, LRRFIP1, LSM1, LSP1, LTA, LTF, LUM, LY6K, LYN, LYNX1, LYPD4, LYPD5, LYVE1, LZTFL1, LZTS1, LZTS2, MACC1,
MACROH2A2, MAD1L1, MAD2L1, MAD2L2, MAFG, MAGEA1, MAGEA2, MAGEA3, MAGEA4, MAGEC2, MAGED1, MAGED4, MAGED4B, MAGI1, MAGI2, MAGT1, MAK16, MALT1, MAP1B, MAP1LC3A, MAP1LC3B, MAP2K1, MAP2K2, MAP2K3, MAP2K4,
MAP2K6, MAP2K7, MAP3K1, MAP3K12, MAP3K2, MAP3K20, MAP3K3, MAP3K5, MAP3K7, MAP3K8, MAP4K3, MAPK1, MAPK12, MAPK14, MAPK15, MAPK1IP1L, MAPK3, MAPK6, MAPK7, MAPK8, MAPKAPK2, MAPRE1, MARCHF8, MARCKS, MARCKSL1,
MARK2, MARK4, MARS1, MARVELD1, MARVELD3, MAST1, MATK, MAX, MB, MBD1, MBD2, MBD3, MBD4, MBL2, MBNL2, MCAM, MCAT, MCC, MCCC2, MCL1, MCM10, MCM2, MCM5, MCM7, MCPH1,
MCRS1, MCTS1, MDC1, MDK, MDM2, MDM4, ME1, MECP2, MED1, MED12, MED19, MED23, MED8, MEF2D, MEIOB, MELK, MEN1, MEOX1, MEOX2, MERTK, MESP1, MEST, MET, METTL13, METTL3,
MFAP1, MFSD2A, MGLL, MGMT, MIA, MICA, MID1, MIEF1, MIF, MINDY4, MIP, MIPEP, MKS1, MLH1, MLKL, MLXIP, MMD, MMP1, MMP10, MMP11, MMP12, MMP13, MMP14, MMP15, MMP19,
MMP2, MMP3, MMP7, MMP8, MMP9, MMRN1, MMUT, MNAT1, MOAP1, MOB1A, MOB4, MOGS, MOK, MORC2, MOS, MPG, MPO, MPRIP, MRC1, MRE11, MRPL17, MRPL58, MRTFA, MS4A2, MSC,
MSH2, MSH3, MSH5, MSI1, MSI2, MSLN, MSMB, MSN, MSR1, MST1, MST1R, MT-CO1, MT-CO2, MT1A, MT1B, MT1E, MT1F, MT1G, MT1H, MT1M, MT1X, MT3, MTA1, MTA2, MTA3,
MTAP, MTDH, MTFMT, MTG1, MTHFD1, MTHFR, MTHFS, MTMR3, MTNR1A, MTO1, MTOR, MTR, MTRR, MTURN, MTUS1, MUC1, MUC16, MUC17, MUC2, MUC3A, MUC3B, MUC4, MUC5AC, MUC6, MUL1,
MUTYH, MVP, MXD1, MXI1, MYBL2, MYC, MYCL, MYCN, MYD88, MYDGF, MYEOV, MYH6, MYH9, MYL12A, MYL12B, MYL9, MYLIP, MYLK, MYO18B, MYO6, MYO7A, MYO9B, MYOD1, MZB1, NAA10,
NAA25, NAA40, NAB2, NABP2, NAIF1, NANOG, NANOS2, NANOS3, NAPSA, NAT1, NAT10, NAT2, NBN, NCAM1, NCBP1, NCBP2, NCBP2AS2, NCK1, NCOA3, NDC1, NDC80, NDRG1, NDUFS1, NDUFS2, NDUFS8,
NECTIN1, NECTIN2, NECTIN4, NEDD4, NEDD4L, NEDD8, NEDD9, NEFL, NEIL2, NEK2, NEK4, NEK8, NELL1, NEMF, NES, NEU1, NEURL1, NF1, NF2, NFASC, NFATC1, NFATC2, NFE2L2, NFIB, NFIL3,
NFKB1, NFKB2, NFKBIA, NFYA, NFYB, NGF, NGFR, NHERF1, NHLH1, NHS, NIBAN2, NID2, NINJ1, NINL, NIPBL, NISCH, NIT1, NKD1, NKX2-1, NKX2-8, NLK, NLN, NLRP2, NLRP3, NLRP6,
NLRP7, NMB, NMBR, NME1, NME2, NMI, NMU, NOCT, NOD1, NOD2, NOG, NOL10, NOP2, NOS2, NOS3, NOTCH1, NOTCH2, NOTCH3, NOX4, NOXO1, NPAS2, NPC1, NPEPPS, NPPA, NPR1,
NPRL2, NPTN, NPTX1, NPY, NQO1, NR0B2, NR1D1, NR1D2, NR1H2, NR1I2, NR1I3, NR2C2, NR2F2, NR3C1, NR4A1, NR4A2, NR4A3, NR5A1, NR5A2, NRAS, NRG1, NRP1, NRP2, NSD1, NSD2,
NSD3, NSG1, NSUN5, NT5C2, NT5E, NTHL1, NTMT1, NTN1, NTRK1, NTRK2, NTRK3, NTS, NTSR1, NUCB2, NUCLEOLIN, NUDCD1, NUDT1, NUDT21, NUF2, NUMB, NUP205, NUP58, NUP62, NUP98, NUS1,
NUSAP1, NXF1, OAS3, OASL, OAT, OBP2A, OCLN, ODC1, OGFR, OGG1, OLA1, OLIG2, ONECUT1, OPN1LW, OPN4, OPRM1, OPRPN, OPTN, OR2AG1, ORAI1, ORM1, OSR1, OTUD3, OTUD7B, OVCA2,
OXA1L, OXTR, P2RX1, P2RX2, P2RX3, P2RX4, P2RX5, P2RX6, P2RX7, P2RY1, P2RY2, P3H3, P4HA2, PABPC1, PADI2, PADI4, PAEP, PAF1, PAFAH1B1, PAG1, PAH, PAK1, PAK4, PAK5, PAM,
PAPLN, PAPPA, PAQR7, PARG, PARK7, PARP1, PAWR, PAX3, PAX5, PAX6, PAX8, PAXIP1, PBK, PBRM1, PBX2, PBXIP1, PCBP1, PCBP4, PCDH10, PCDH7, PCDHGB6, PCK2, PCLAF, PCNA, PCSK9,
PCYT1A, PDCD1, PDCD1LG2, PDCD2, PDCD4, PDCD5, PDCD6, PDCD6IP, PDE10A, PDE4A, PDE4D, PDE5A, PDE7A, PDGFRA, PDGFRB, PDIK1L, PDK1, PDK2, PDK4, PDLIM2, PDLIM3, PDLIM5, PDPK1, PDPN, PDRG1,
PDSS1, PDSS2, PDXP, PDZK1IP1, PEA15, PEAK1, PEBP1, PEBP4, PECAM1, PEG10, PELI1, PELP1, PER1, PER2, PER3, PERP, PFDN1, PFKFB3, PFN2, PGD, PGF, PGK1, PGR, PGRMC1, PHB1,
PHB2, PHF14, PHF20, PHF5A, PHF8, PHGDH, PHIP, PHLPP1, PHLPP2, PHPT1, PIAS3, PIAS4, PIGR, PIK3CA, PIK3CB, PIK3CD, PIK3CG, PIK3R1, PIK3R2, PIK3R3, PIM1, PIM2, PIN1, PINK1, PINX1,
PITX1, PIWIL1, PIWIL4, PKD1, PKD2L1, PKM, PKP1, PKP2, PKP3, PLA2G10, PLA2G1B, PLA2G2A, PLA2G4A, PLA2G6, PLAA, PLAAT4, PLAC1, PLAC8, PLAG1, PLAGL2, PLAU, PLAUR, PLB1, PLCD1, PLCE1,
PLCG1, PLCH1, PLEC, PLEKHO1, PLG, PLK1, PLK3, PLK4, PLOD2, PLOD3, PLPP5, PLRG1, PMAIP1, PMEL, PMEPA1, PML, PMS1, PMS2, PNO1, PNPLA2, PODXL, POFUT1, POFUT3, POFUT4, POLA2,
POLB, POLD1, POLD4, POLDIP2, POLE, POLE4, POLI, POLK, POLL, POLM, POLQ, POLR1G, POLR1H, POLR3B, POMC, PON1, POR, PORCN, POSTN, POT1, POTEF, POU3F1, POU5F1, PPARA, PPARD,
PPARG, PPARGC1A, PPBP, PPIA, PPIF, PPIG, PPM1A, PPM1D, PPME1, PPP1CA, PPP1R11, PPP1R12C, PPP1R13B, PPP1R13L, PPP1R1A, PPP1R2C, PPP1R9B, PPP2R1A, PPP2R2B, PPP2R2C, PPP2R5C, PPP2R5E, PRAME, PRAP1, PRB2,
PRC1, PRCC, PRDM1, PRDM16, PRDM2, PRDM5, PRDX1, PRDX2, PRDX3, PRDX4, PRDX6, PRG2, PRIMA1, PRKAA1, PRKAA2, PRKAB1, PRKAR1A, PRKCA, PRKCB, PRKCD, PRKCI, PRKCZ, PRKDC, PRKN, PRL,
PRMT1, PRMT5, PRMT6, PRNP, PROCR, PROM1, PROS1, PRPF31, PRR11, PRR14, PRRC2A, PRRG4, PRRT2, PRRX1, PRSS55, PRTN3, PSAT1, PSD, PSG2, PSIP1, PSMA4, PSMA6, PSMB6, PSMB9, PSMD2,
PSMD7, PSMD8, PSMD9, PSME3, PSMG1, PSPH, PTBP1, PTBP2, PTCH1, PTEN, PTGER4, PTGES, PTGFRN, PTGIS, PTGR1, PTGS1, PTGS2, PTH, PTHLH, PTK2, PTK2B, PTK7, PTMA, PTN, PTP4A1,
PTP4A2, PTP4A3, PTPA, PTPMT1, PTPN1, PTPN11, PTPN13, PTPN2, PTPN3, PTPRA, PTPRB, PTPRD, PTPRH, PTPRJ, PTPRU, PTRH2, PTTG1, PTX3, PVR, PXN, PYCARD, PYCR1, QKI, QRSL1, QSOX1,
QTGAL, QTRT1, RAB15, RAB1A, RAB22A, RAB23, RAB25, RAB26, RAB35, RAB37, RAB3D, RAB40B, RAB5A, RABEP2, RABEPK, RABL3, RAC1, RAC2, RAC3, RACGAP1, RACK1, RAD17, RAD18, RAD21, RAD23A,
RAD23B, RAD50, RAD51, RAD51AP1, RAD52, RAD9A, RAF1, RALBP1, RALGPS2, RAMP2, RAN, RANBP9, RAP1A, RAP2B, RAPGEF3, RARA, RARB, RASA1, RASA2, RASD2, RASEF, RASGRF2, RASSF1, RASSF10, RASSF2,
RASSF4, RASSF5, RASSF7, RASSF8, RB1, RBBP6, RBFOX2, RBFOX3, RBL1, RBL2, RBM10, RBM39, RBM4, RBM45, RBM47, RBM5, RBM6, RBMS3, RCC2, RCCD1, RDM1, RECK, RECQL, RECQL4, REEP5,
REEP6, REG1A, REG1B, REG3A, REG3G, REG4, RELA, REN, RENBP, RET, RETN, RETREG2, REV1, REV3L, RFC5, RGCC, RGL1, RGN, RGS11, RGS17, RGS5, RGS6, RHO, RHOA, RHOJ,
RHOV, RICTOR, RIN2, RING1, RIOK1, RIOX1, RIOX2, RIPK1, RIPK3, RLIM, RMC1, RNASE1, RNASE3, RNASEL, RND3, RNF146, RNF19A, RNF2, RNF38, RNH1, ROBO1, ROCK1, ROM1, ROMO1, ROR1,
RORA, RORB, RORC, ROS1, RPA1, RPE65, RPL14, RPL17, RPL17-C18orf32, RPL19, RPL22, RPL29, RPL36A, RPL39, RPN2, RPP14, RPRM, RPS15A, RPS6KA1, RPS6KA2, RPS6KA3, RPS6KB1, RPSA, RRAD, RRAS,
RRM1, RRM2B, RRN3, RSF1, RSL1D1, RSPO1, RSPO2, RSPO3, RTEL1, RTKN, RTRAF, RUFY3, RUNX1, RUNX2, RUNX3, RUSC2, RUVBL1, RXFP1, RXRA, RYBP, RYR1, S100A1, S100A11, S100A13, S100A14,
S100A2, S100A3, S100A4, S100A6, S100A7, S100A7A, S100A8, S100A9, S100B, SAA1, SAA2, SACK1A, SACK1B, SAGE1, SALL4, SAMHD1, SAMSN1, SARDH, SARNP, SARS1, SARS2, SART3, SASH1, SAT1, SATB1,
SATB2, SAV1, SBSN, SCAF1, SCARA3, SCD, SCG3, SCG5, SCGB1A1, SCGB1D2, SCGB3A2, SCIN, SCML1, SCN7A, SCNN1A, SCO2, SCRIB, SCT, SDC1, SDC2, SDCBP, SDF4, SDHAF2, SDHC, SEC14L2,
SEC14L3, SEC62, SEL1L, SELE, SELENBP1, SELENOF, SELENOP, SEMA3B, SEMA3F, SEMA4B, SEMA4D, SEMA4G, SEMA5A, SEMA6A, SENP1, SENP8, SEPHS1, SEPTIN9, SERINC2, SERPINA1, SERPINA4, SERPINB2, SERPINB3, SERPINB4, SERPINB5,
SERPINC1, SERPINE1, SERPINF1, SERPINH1, SESN2, SESN3, SET, SETD1A, SETD2, SETD7, SETDB1, SEZ6L, SF3B6, SFN, SFRP1, SFRP4, SFTPA1, SFTPA2, SFTPB, SFTPC, SFTPD, SGMS1, SGO1, SGSM3, SH2B1,
SH2B3, SH3RF1, SHARPIN, SHC1, SHC3, SHCBP1, SHISA3, SHMT1, SHMT2, SHOC2, SHOX2, SIAH2, SIK1, SIK2, SIK3, SINHCAF, SIPA1, SIRT1, SIRT2, SIRT4, SIRT5, SIRT6, SIX1, SIX2, SIX3,
SKA2, SKAP2, SKP1, SKP2, SLAMF1, SLC12A9, SLC14A1, SLC16A1, SLC18A1, SLC18A2, SLC19A1, SLC1A5, SLC1A7, SLC22A16, SLC25A1, SLC25A3, SLC25A37, SLC26A1, SLC27A2, SLC27A3, SLC27A4, SLC28A1, SLC2A1, SLC2A10, SLC2A3,
SLC2A4RG, SLC30A1, SLC31A1, SLC33A1, SLC34A2, SLC38A1, SLC38A4, SLC39A4, SLC3A2, SLC44A1, SLC46A1, SLC52A1, SLC52A2, SLC5A2, SLC5A5, SLC5A8, SLC6A2, SLC6A3, SLC6A8, SLC7A11, SLC7A5, SLCO1B1, SLCO1B3, SLCO2A1, SLCO6A1,
SLFN5, SLIT2, SLIT3, SLPI, SMAD1, SMAD2, SMAD3, SMAD4, SMAD6, SMAD7, SMAGP, SMARCA1, SMARCA2, SMARCA4, SMARCB1, SMARCD1, SMARCE1, SMC3, SMG1, SMO, SMR3B, SMS, SMUG1, SMURF1, SMURF2,
SMYD5, SNAI1, SNAI2, SNCA, SNCG, SND1, SNIP1, SNRPD3, SNU13, SNX1, SNX2, SOAT1, SOCS1, SOCS2, SOCS3, SOD1, SOD2, SOD3, SORT1, SOSTDC1, SOX1, SOX12, SOX15, SOX17, SOX18,
SOX2, SOX30, SOX4, SOX5, SOX6, SOX7, SOX9, SP1, SPA17, SPAAR, SPAG4, SPAG5, SPAG9, SPANXA1, SPANXA2, SPARC, SPATA2, SPATC1L, SPC24, SPC25, SPDEF, SPG7, SPHK1, SPHK2, SPINK7,
SPINT2, SPN, SPNS2, SPOCK1, SPOP, SPP1, SPRY4, SPZ1, SQLE, SQSTM1, SRA1, SRC, SRCIN1, SREBF1, SRF, SRGN, SRL, SRRM2, SRRM4, SRSF1, SRSF5, SRSF7, SRY, SSBP1, SSRP1,
SST, SSTR1, SSTR2, SSTR3, SSTR4, SSTR5, ST13, ST14, ST6GAL1, ST8SIA4, STAT1, STAT2, STAT3, STAT4, STAT5A, STAT5B, STAT6, STATH, STC1, STC2, STIP1, STK11, STK11IP, STK33, STK38,
STMN1, STOML2, STPG4, STS, STUB1, STXBP6, STYK1, SUB1, SUCNR1, SUGP1, SULF1, SULF2, SULT1A1, SULT1E1, SUMO1, SUN2, SUSD2, SUV39H1, SUV39H2, SYCE1L, SYCP3, SYK, SYNE1, SYNM, SYNPO2,
SYT1, SYT7, SYTL2, TAB3, TAC1, TACC3, TACSTD2, TAFAZZIN, TAGLN, TANK, TAP1, TAP2, TARBP2, TARDBP, TAS2R38, TAT, TBC1D7, TBC1D9, TBK1, TBKBP1, TBL1XR1, TBX1, TBX2, TBX4, TBXA2R,
TC2N, TCEAL1, TCF21, TCF3, TCF4, TCF7L2, TCHP, TCIM, TCN1, TCP1, TDO2, TDP1, TDP2, TEAD1, TEK, TENM1, TENT4A, TEP1, TERF1, TERF2, TERT, TES, TESC, TESMIN, TET1,
TF, TFAM, TFAP2A, TFAP2B, TFAP2C, TFDP1, TFDP3, TFEB, TFF2, TFF3, TFPI, TFPI2, TFRC, TGFA, TGFB1, TGFB2, TGFBI, TGFBR1, TGFBR2, TGFBR3, TGM1, TGM2, THBD, THBS1, THBS2,
THEM4, THOC1, THOP1, THPO, THY1, TIAM2, TICAM2, TIGAR, TIMD4, TIMELESS, TIMM8A, TIMP1, TIMP2, TIMP3, TIPE1, TIPE2, TIPE3, TJP1, TK1, TLCD3A, TLE1, TLE4, TLR2, TLR3, TLR4,
TLR5, TLR9, TM4SF1, TM7SF2, TMED7, TMED7-TICAM2, TMEFF2, TMEM100, TMEM106B, TMEM125, TMEM17, TMEM196, TMEM205, TMEM209, TMEM219, TMEM45B, TMEM74, TMEM88, TMEM8B, TMEM97, TMEM98, TMPO, TMPRSS11B, TMPRSS13, TMPRSS4,
TMSB4X, TNC, TNF, TNFAIP3, TNFAIP8, TNFRSF10A, TNFRSF10B, TNFRSF10D, TNFRSF11A, TNFRSF11B, TNFRSF12A, TNFRSF19, TNFRSF1A, TNFRSF1B, TNFRSF6B, TNFRSF8, TNFRSF9, TNFSF10, TNFSF11, TNFSF13, TNFSF15, TNFSF8, TNFSF9, TNKS, TNKS2,
TNS4, TOB1, TOMM34, TOP1, TOP2A, TOP2B, TOPBP1, TOPORS, TOX, TOX2, TOX3, TOX4, TP53, TP53AIP1, TP53BP1, TP53BP2, TP63, TP73, TPBG, TPI1, TPM4, TPO, TPP1, TPRG1L, TPST1,
TPT1, TPX2, TRAF1, TRAF2, TRAF4, TRAF6, TRAIP, TRAP, TRAP1, TRARG1, TRAT1, TRDMT1, TREH, TREM1, TRIB2, TRIB3, TRIM11, TRIM13, TRIM15, TRIM21, TRIM24, TRIM25, TRIM27, TRIM28, TRIM32,
TRIM37, TRIM44, TRIM45, TRIM52, TRIM58, TRIM59, TRIM62, TRIM65, TRIM66, TRIP13, TRIT1, TRMT9B, TRO, TROAP, TRPA1, TRPC1, TRPM2, TRPM7, TRPM8, TRPS1, TRPV1, TRPV3, TSC1, TSC2, TSC22D1,
TSG101, TSGA13, TSLIG3A, TSPAN12, TSPAN2, TSPAN33, TSPAN8, TSPO, TSPYL2, TSPYL5, TTF1, TTK, TTLL12, TTR, TUBA1B, TUBA4B, TUBB, TUBB3, TUG1, TUSC1, TUSC2, TUSC3, TWIST1, TWIST2, TWSG1,
TXN, TXNDC5, TXNIP, TXNRD1, TXNRD2, TYMP, TYMS, U2AF1, UBA2, UBA6, UBA7, UBE2C, UBE2F, UBE2I, UBE2K, UBE2M, UBE2N, UBE2Z, UBE3B, UBR5, UBTF, UCHL1, UCK2, UCN, UCN3,
UCP2, UFL1, UGDH, UGT1A1, UGT1A6, UGT1A7, UGT2B17, UGT8, UHRF1, ULBP1, ULK1, UMPS, UNG, UPF1, UQCRFS1, USE1, USF2, USO1, USP1, USP10, USP13, USP14, USP18, USP19, USP22,
USP24, USP25, USP33, USP39, USP44, USP6, USP7, USP8, USP9X, UTRN, UVRAG, VAMP8, VASH1, VASN, VASP, VAV1, VAV2, VCAM1, VCAN, VCL, VCPIP1, VCX, VDAC1, VDAC2, VDR,
VEGFA, VEGFB, VEGFC, VEGFD, VGF, VGLL4, VHL, VIM, VIP, VIPR1, VIPR2, VKORC1L1, VSIG4, VSNL1, VTA1, VTCN1, VTI1A, VWF, WASF1, WASL, WDHD1, WDR1, WDR4, WDR5, WDR62,
WDR77, WEE1, WFDC2, WIF1, WIPF2, WLS, WNK1, WNT1, WNT3, WNT3A, WNT4, WNT5A, WNT7A, WNT7B, WT1, WWC3, WWOX, WWP2, WWTR1, XAF1, XCL2, XDH, XIAP, XPA, XPC,
XPO1, XPR1, XRCC1, XRCC2, XRCC3, XRCC4, XRCC5, XRCC6, XRN2, XXYLT1, YAP1, YBX1, YBX3, YDJC, YEATS4, YES1, YKT6, YTHDF2, YWHAG, YWHAZ, YY1, ZAR1, ZBED3, ZBTB16, ZBTB7A,
ZC3H12D, ZCCHC10, ZCCHC9, ZEB1, ZEB2, ZFX, ZHX2, ZIC1, ZIC3, ZMYND10, ZNF143, ZNF184, ZNF185, ZNF322, ZNF326, ZNF398, ZNF57, ZNF654, ZNF875, ZNF93, ZNRD2, ZPR1, ZSCAN31, ZSWIM5, ZW10,
ZWINT, ZYX

Set: Primary Malignant Neoplasm Of Lung
Link: https://www.disgenet.org/browser/0/1/0/C1306460
